Organism: Homo sapiens
Source: Probes & Drugs

Targets (6):
- SLC28A1 (solute carrier family 28 member 1): biochemical pActivity 6.43
- BUB1 (BUB1 mitotic checkpoint serine/threonine kinase): inhibitor; biochemical pActivity 8.21; cellular pActivity 7.54
- CDC42BPG (CDC42 binding protein kinase gamma): biochemical pActivity 6.07
- HTR1A (5-hydroxytryptamine receptor 1A): biochemical pActivity 5.03
- DDR1 (discoidin domain receptor tyrosine kinase 1): biochemical pActivity 5.64
- STK10 (serine/threonine kinase 10): biochemical pActivity 7.24

Compound: BAY 1816032
